ES6
Homo sapiens, Harmonizome dataset GDSC Cell Line Gene Expression Profiles

Set type: cell line
Association: gene-cell line associations by differential expression of gene across cell lines
Measurement: gene expression by microarray

High expression (174):
NPY5R, CORT, IFT52, MGAT4C, SPAM1, PDE6A, SMR3B, PKIG, NPY1R, CER1, OLFML3, RDX, MPDU1, FRZB, GABRA4, L3MBTL1, BMPR1A, COQ7, CARHSP1, ZIC3, ATP1A2, NUBP1, MTUS2, AFF1, FSTL4,
JAKMIP2, TAC3, HOXD10, TBX5, TMEM100, ZDHHC3, PDAP1, PMPCB, SALL1, NR0B1, GUCY1B2, DLX5, ATP5PO, PCTP, MUC7, GABRB1, RPAIN, LMO3, ABHD3, ABHD6, SLC12A5, AKAP7, CDK14, SEM1, CES1,
ENTPD3, KIT, ARL4D, PRIM1, WDR4, IFT38, GIP, GATM, TIMP4, PFDN5, DLGAP1, KDR, HOXD11, MMP8, LGI2, UBE2I, CXCL14, LRP1B, CREBBP, COPZ1, NUP107, SEMA6D, SLC26A2, NEUROD6, TNFAIP6,
ROR1, FZD8, UQCRC2, COPS6, HOXD13, PNOC, EPB41L2, HIBCH, PAFAH1B1, B9D1, GINS1, NSA2, BRINP2, MCRS1, ERC2, ADRA1D, HOMER1, RMI1, PDGFRA, NDUFAB1, OR1F1, LHFPL6, YES1, ACTN2, CHI3L1,
DLX6, IGF1, CRYZL1, NFYB, ALKBH4, ARFRP1, OSGEPL1, MAN2A1, TFCP2, ALG6, POLD3, MMP9, PAAF1, TBX1, DHX35, STRAP, PPWD1, APOLD1, CYSLTR2, SAXO6, SOD1, TRPA1, CDC23, FUZ, SARNP,
SDHC, PDHA1, F2RL2, SEPTIN11, ZNF200, TMEM255A, HSPE1, GK, PTGER3, ARL6IP1, POLR3K, LMO2, BLMH, ASIC2, USP21, FZD1, FECH, GET1, AAAS, SULT1E1, HOXD9, CHEK2, HHLA1, CSTF1, TOR1B,
CDK4, ZNF629, TSPAN3, ITM2A, MYL6B, PMS1, CUL2, HOXD4, ADGRG2, PTGDS, GAP43, SPARCL1, CCNB1, PSMC2, POLR2J2, SOX5, TRA, CES1P1, PCDH12, PCMTD2, MTMR10, PHTF1, JMJD1C, ITGB3BP

Low expression (140):
TPMT YWHAZ SETD6 NBEAL2 WDR59 GFUS DUSP10 LTC4S SLC6A2 MUC1 PLS1 NABP1 HSPB8 MBOAT7 CARMIL1 KLHDC4 CMPK1 PDGFB TEP1 FAM13C CHAC1 BDNF ABL2 RCAN3 SRPRB
BIRC3 IL6R KDM8 SOX10 LARP4B TYW2 CELF2 GIPC2 THUMPD2 MUC13 KPNA1 SAA4 GPR183 COBLL1 MICAL2 GSK3B TGFA CD82 SVEP1 MLH3 MTDH SAMSN1 HRAS TMCC1 PAK3
PLEKHB2 PIN1P1 PRKCH ZFYVE26 ABCC9 DCAF13 PGAM2 IGHM KRT81 GYPB NFAT5 PPP2R5C TLL2 PCK2 CHMP1A KLK5 SGK3 HPGD IL1R2 CNTFR PTPN21 H1-6 CHMP7 ELMO3 ZNF747
ARPP19 SLC10A2 BCAS3 ITGA2B RDH16 PPM1A ESR2 PHF11 RAB27B TMEM87A TUT1 FSCN2 PARVB KIAA0513 PLEKHF1 COPG1 ARF6 ZNF749 ZNF446 FUT8 RPL23AP7 BICRA MEOX1 SLC7A5 FHIP2B
NEK9 ARAF NFKBIL1 WWP1 HYPK SHARPIN AREL1 CARS1 ITGA6 RHOG VPS13D DDX42 BMP8A CPSF1 ADORA2A ACF ERO1A RPN1 EXTL1 ISG20 EBI3 CD55 NOP10 CELA2A CCL19
TERF2IP GTPBP8 AQP6 GABARAPL3 COL13A1 HLA-DMA SCG5 PAQR6 CXCR2 MC2R CD72 FLJ11710 OSBPL3 NEDD4 ANAPC13
